# integral component of endoplasmic reticulum membrane

Organism: Homo sapiens
Source: Harmonizome dataset COMPARTMENTS Text-mining Protein Localization Evidence Scores
Set type: cellular component
Association: protein-cellular component associations from automated text-mining of biomedical literature
Measurement: association by text-mining

The component of the endoplasmic reticulum membrane consisting of gene products and protein complexes that have some part that penetrates at least one leaflet of the membrane bilayer. This component includes gene products that are buried in the bilayer with no exposure outside the bilayer. (Gene Ontology, GO_0030176)

Genes (86):
- HLA-B (major histocompatibility complex, class I, B)
- TAPBP (TAP binding protein)
- PIGT (phosphatidylinositol glycan anchor biosynthesis class T)
- GPAA1 (glycosylphosphatidylinositol anchor attachment 1)
- INSIG1 (insulin induced gene 1)
- INSIG2 (insulin induced gene 2)
- CALR (calreticulin)
- TAP2 (transporter 2, ATP binding cassette subfamily B member)
- HLA-A (major histocompatibility complex, class I, A)
- B2M (beta-2-microglobulin)
- HLA-E (major histocompatibility complex, class I, E)
- CANX (calnexin)
- ERLIN2 (ER lipid raft associated 2)
- AMFR (autocrine motility factor receptor)
- TMUB1 (transmembrane and ubiquitin like domain containing 1)
- DNAJC12 (DnaJ heat shock protein family (Hsp40) member C12)
- SEC61A1 (SEC61 translocon subunit alpha 1)
- CLP1 (cleavage factor polyribonucleotide kinase subunit 1)
- HLA-C (major histocompatibility complex, class I, C)
- PIGK (phosphatidylinositol glycan anchor biosynthesis class K)
- HMGCR (3-hydroxy-3-methylglutaryl-CoA reductase)
- ORM2 (orosomucoid 2)
- ARL6IP1 (ARL6 interacting reticulophagy regulator 1)
- TAPBPL (TAP binding protein like)
- ICMT (isoprenylcysteine carboxyl methyltransferase)
- VCP (valosin containing protein)
- REEP5 (receptor accessory protein 5)
- TRAM1 (translocation associated membrane protein 1)
- SNRPA1 (small nuclear ribonucleoprotein polypeptide A')
- RNF139 (ring finger protein 139)
- LCMT1 (leucine carboxyl methyltransferase 1)
- PIGL (phosphatidylinositol glycan anchor biosynthesis class L)
- SCAP (SREBF chaperone)
- CERT1 (ceramide transporter 1)
- PDIA3 (protein disulfide isomerase family A member 3)
- PBX2 (PBX homeobox 2)
- BCAP31 (B cell receptor associated protein 31)
- REXO1L1P (REXO1 like 1, pseudogene)
- KLRC1 (killer cell lectin like receptor C1)
- REEP1 (receptor accessory protein 1)
- SCD (stearoyl-CoA desaturase)
- HYOU1 (hypoxia up-regulated 1)
- KLRD1 (killer cell lectin like receptor D1)
- GET1 (guided entry of tail-anchored proteins factor 1)
- OSBP (oxysterol binding protein)
- KLRC2 (killer cell lectin like receptor C2)
- SYVN1 (synoviolin 1)
- NHS (NHS actin remodeling regulator)
- ABCB9 (ATP binding cassette subfamily B member 9)
- CD48 (CD48 molecule)
- RCE1 (Ras converting CAAX endopeptidase 1)
- PITPNM1 (phosphatidylinositol transfer protein membrane associated 1)
- CD4 (CD4 molecule)
- DNAJB9 (DnaJ heat shock protein family (Hsp40) member B9)
- PURB (purine rich element binding protein B)
- ZFYVE1 (zinc finger FYVE-type containing 1)
- HEPH (hephaestin)
- ID4 (inhibitor of DNA binding 4)
- NXT1 (nuclear transport factor 2 like export factor 1)
- ORMDL2 (ORMDL sphingolipid biosynthesis regulator 2)
- CLN6 (CLN6 transmembrane ER protein)
- NPAS4 (neuronal PAS domain protein 4)
- TBCE (tubulin folding cofactor E)
- PCTP (phosphatidylcholine transfer protein)
- FLAD1 (flavin adenine dinucleotide synthetase 1)
- DAD1 (defender against cell death 1)
- CKAP4 (cytoskeleton associated protein 4)
- SEC23B (SEC23 homolog B, COPII component)
- ORMDL1 (ORMDL sphingolipid biosynthesis regulator 1)
- TPP2 (tripeptidyl peptidase 2)
- ITPR3 (inositol 1,4,5-trisphosphate receptor type 3)
- PCDH8 (protocadherin 8)
- CD52 (CD52 molecule)
- KCNT1 (potassium sodium-activated channel subfamily T member 1)
- SEC63 (SEC63 protein translocation regulator)
- HLA-DPB1 (major histocompatibility complex, class II, DP beta 1)
- CPSF3 (cleavage and polyadenylation specific factor 3)
- IRF1 (interferon regulatory factor 1)
- ATL1 (atlastin GTPase 1)
- H6PD (hexose-6-phosphate dehydrogenase/glucose 1-dehydrogenase)
- IRF2 (interferon regulatory factor 2)
- GET3 (guided entry of tail-anchored proteins factor 3, ATPase)
- TSHB (thyroid stimulating hormone subunit beta)
- RPN1 (ribophorin I)
- SRPRA (SRP receptor subunit alpha)
- TRAC (T cell receptor alpha constant)
